# AMPKa1 (protein kinase AMP-activated catalytic subunit alpha 1)

Organism: Homo sapiens
Source: KEA3, NetworKIN library
Content: substrates predicted by NetworKIN

Predicted substrates (38):
- ABI1 (abl interactor 1)
- ACACA (acetyl-CoA carboxylase alpha)
- ACACB (acetyl-CoA carboxylase beta)
- ADGRE5 (adhesion G protein-coupled receptor E5)
- CAMKK2 (calcium/calmodulin dependent protein kinase kinase 2)
- CFTR (CF transmembrane conductance regulator)
- EEF2K (eukaryotic elongation factor 2 kinase)
- FASN (fatty acid synthase)
- FNIP1 (folliculin interacting protein 1)
- GRIK2 (glutamate ionotropic receptor kainate type subunit 2)
- HSP90AA1 (heat shock protein 90 alpha family class A member 1)
- HSPA5 (heat shock protein family A (Hsp70) member 5)
- MLXIPL (MLX interacting protein like)
- MTOR (mechanistic target of rapamycin kinase)
- NEIL3 (nei like DNA glycosylase 3)
- PCK1 (phosphoenolpyruvate carboxykinase 1)
- PCK2 (phosphoenolpyruvate carboxykinase 2, mitochondrial)
- PFKFB2 (6-phosphofructo-2-kinase/fructose-2,6-biphosphatase 2)
- PPARA (peroxisome proliferator activated receptor alpha)
- PPARGC1A (PPARG coactivator 1 alpha)
- PRKAA2 (protein kinase AMP-activated catalytic subunit alpha 2)
- PRKAB1 (protein kinase AMP-activated non-catalytic subunit beta 1)
- PRKAB2 (protein kinase AMP-activated non-catalytic subunit beta 2)
- PRKAG1 (protein kinase AMP-activated non-catalytic subunit gamma 1)
- PRKAG2 (protein kinase AMP-activated non-catalytic subunit gamma 2)
- PROX1 (prospero homeobox 1)
- RAF1 (Raf-1 proto-oncogene, serine/threonine kinase)
- SIRT1 (sirtuin 1)
- SLC25A5 (solute carrier family 25 member 5)
- SLC2A4 (solute carrier family 2 member 4)
- SRSF4 (serine and arginine rich splicing factor 4)
- STAT3 (signal transducer and activator of transcription 3)
- STK11 (serine/threonine kinase 11)
- STRADA (STE20 related adaptor alpha)
- STRADB (STE20 related adaptor beta)
- TNS1 (tensin 1)
- TSC1 (TSC complex subunit 1)
- TSC2 (TSC complex subunit 2)
